Organism: Homo sapiens
Source: Enrichr library Metabolomics Workbench Metabolites 2022
Set type: enzymes and proteins linked to a metabolite
Resource: https://www.metabolomicsworkbench.org/

Genes (21):
PLA2G10, PLB1, LPCAT1, PLA2G4D, PLA2G1B, PLA2G2E, PLA2G6, PLA2G4F, LPCAT4, PLA2G2A, PLA2G4B, PLA2G4C, PLA2G7, PLA2G4A, PLA2G3, LPCAT2, PLA2G5, PAFAH1B1, PLA2G2D, PLA2G2F, PLA2G4E

Gene set: 1-Organyl-2-lyso-sn-glycero-3-phosphocholine
